Organism: Homo sapiens
Source: miEAA, NPInter mature

microRNAs (1):
- hsa-miR-106a-3p

microRNA set: CTD-2555A7.2
